Organism: Homo sapiens
Source: Enrichr library PFOCR Pathways 2023
Set type: genes read from a pathway figure of a published paper
Resource: https://pfocr.wikipathways.org/

Genes (9):
CDH1, CDH2, CFTR, IL22, IL22B, SMAD2, SMAD3, SMAD4, TGFB1

Set: PMC6052671 F1
Study: PMC6052671
